alpha-1,4-mannosyltransferase activity
Mus musculus, Gene Ontology annotations

Catalysis of the transfer of a mannose residue to an oligosaccharide, forming an alpha-(1->4) linkage.

Identifier: GO:0051751
Parent terms: is a mannosyltransferase activity
Child terms with annotated genes: dol-P-Man:GlcN-acyl-PI alpha-1,4-mannosyltransferase activity (1)
Aspect: molecular function
Evidence codes: IEA electronic annotation

Genes annotated directly (1):
- Pigm (phosphatidylinositol glycan anchor biosynthesis, class M): enables, IEA
